Structure: R2R_hyp
Species: Caenorhabditis elegans
Database: Alliance of Genome Resources curated wild-type expression
Description: male tail seam cell, R2 right.
Identifier: WBbt:0008046
Parent terms: is a R2_hyp

Genes expressed here (1):
- lin-29 (C2H2-type domain-containing protein;Zinc finger transcription factor lin-29): (Nematoda Life Stage, immunohistochemistry) PMID:9986728
